Organism: Xenopus tropicalis
Source: Xenbase phenotype annotations

Genes whose perturbation gives this phenotype (5):
- creld1 (cysteine rich with EGF-like domains 1): CRISPR PMID:37947183
- dync2h1 (dynein, cytoplasmic 2, heavy chain 1): morpholino injection PMID:17112317
- fzd8 (frizzled class receptor 8): morpholino injection PMID:17112317
- kmt5b (lysine methyltransferase 5B): morpholino injection PMID:37116939
- kmt5c (lysine (K)-specific methyltransferase 5C): morpholino injection PMID:37116939

Phenotype: abnormal embryo morphology
Any unspecified morphological anomaly of the embryo, such as, for example, abnormal shape or colour.
Identifier: XPO:0101834
Synonyms: abnormal morphology of embryo
